Organism: Xenopus tropicalis
Source: Gene Ontology annotations
Aspect: biological process
Evidence codes: ISS sequence or structural similarity

Genes annotated directly (1):
- wnt11 (Wnt family member 11): acts upstream of or within, ISS

GO term: regulation of gastrulation
Any process that modulates the rate or extent of gastrulation. Gastrulation is the complex and coordinated series of cellular movements that occurs at the end of cleavage during embryonic development of most animals.
Identifier: GO:0010470
Parent terms: is a regulation of anatomical structure morphogenesis; is a regulation of embryonic development
Regulates: regulates gastrulation
